large congenital melanocytic nevus
Xenopus laevis, Alliance of Genome Resources disease annotations

A skin disease characterized by the presence at birth of a pigmented skin lesion composed of melanocytes of more than 20 cm in projected adult diameter that has material basis in somatic mutation in the NRAS gene on chromosome 11p15.5.

Identifier: DOID:0111359
Synonyms: CMNS; congenital melanocytic nevus syndrome, somatic; congenital pigmented nevus; Giant congenital melanocytic nevus; GIANT CONGENITAL PIGMENTED NEVUS; giant pigmented hairy nevus
Parent terms: is a physical disorder; is a Skin Neoplasms; is a Pigmented Nevus
Evidence codes: IEA electronic annotation

Associated genes (2):
- hras.L (HRas proto-oncogene, GTPase L homeolog): implicated via orthology, IEA based on HRAS (Hsa)
- nras.L (neuroblastoma RAS viral (v-ras) oncogene homolog L homeolog): implicated via orthology, IEA based on NRAS (Hsa)
